Organism: Mus musculus
Source: RegNetwork

Targets (488):
1810009A15Rik, 4930503B20Rik, Abhd17b, Abhd17c, Abhd5, Abr, Abracl, Acbd3, Acer2, Acsl4, Actb, Actg1, Actr3, Acvr1b, Acvr2a, Adam10, Adam17, Adam19, Adcyap1, Add3, Adpgk, Adra2b, AI661453, Akap12, Akap9,
Akip1, Angpt2, Ankrd28, Ano2, Aox1, Ap2b1, Ap3s1, Arf6, Arhgap21, Arhgap24, Arhgap28, Arid3b, Arpc5, Asb9, Atg16l2, Atp1b4, Atp6v0b, Atxn2, Atxn7l3, B2m, Bach2, Bag4, BC031353, Bcl2l10, Bloc1s2,
Brms1l, Bsn, Btf3l4, Cabp1, Cachd1, Cacna1d, Camk1d, Camk2d, Camsap2, Camta1, Caprin1, Capzb, Carmil1, Catsper4, Cbfb, Ccdc120, Ccdc47, Ccdc80, Ccn1, Ccnd2, Ccnl1, Cd200r4, Cd72, Cdc37l1, Cdo1,
Cdr2l, Cdyl, Cenpn, Cep152, Cers2, Cfl2, Chdh, Chp2, Cited2, Clhc1, Cma1, Cmtm5, Cnot4, Cpeb1, Crkl, Csmd3, Csrnp2, Cstf3, Ctnnbip1, Ctnnd1, Cul4b, Dab2, Dach1, Ddah2, Ddr1,
Ddx42, Dennd2c, Dennd4b, Dennd5b, Derl2, Dio2, Dmrt2, Dnajb11, Dnd1, Dock9, Dpysl2, Dsg3, Dtna, Dusp6, Dyrk1a, Ebf3, Efnb3, Eid2, Eif4a2, Eif4b, Elavl4, Elmo1, Epb41l5, Epc1, Epn1,
Erbb2, Erf, Erlin1, Ets2, Fam135a, Fank1, Fars2, Faxc, Fbh1, Fbn1, Fbxl12, Fbxl14, Fbxl3, Fbxo28, Fbxo45, Fbxo7, Fbxw16, Fgd1, Fgf10, Fkbp3, Fli1, Flicr, Flnb, Fndc3a, Fndc3b,
Fndc4, Foxo1, Frmpd4, Fscn1, Fzd7, Gabarapl1, Gabarapl2, Gabrg2, Garre1, Gatc, Ggt7, Glcci1, Glis1, Gm10280, Gmeb1, Gmfb, Gnb1, Gnl1, Gorasp1, Gpbp1, Grb10, Gsap, Gstt1, Has3, Havcr2,
Hic2, Hltf, Hnrnph2, Homer1, Homez, Hoxa9, Hs6st1, Hspa1l, Htatsf1, Htr7, Hycc1, Igf1r, Igsf5, Inhbb, Ino80, Insig1, Insrr, Ipmk, Iqcb1, Irs1, Itgbl1, Kat6a, Kat7, Katnbl1, Kbtbd7,
Kcna1, Kcna4, Kcnab3, Kcnt1, Kdm6a, Kdm7a, Kif21a, Klf4, Klhdc10, Klhl18, Klhl5, Klra14-ps, Kras, Krt79, Krt9, Larp4b, Lcor, Ldb1, Ldlrad3, Leng8, Lhfpl2, Lingo1, Lman1l, Lmnb2, Lnpk,
Lonrf2, Lox, Lrif1, Lrp4, Lrrc57, Lrrc58, Ltc4s, Macrod2, Maf, Mag, Magea13, Magi2, Mal2, Map3k3, Map4k4, Mbtd1, Mcub, Mdfic, Med12, Med13, Med18, Mest, Mfsd2a, Mier3, Mmp16,
Mogs, Morc1, Mpzl1, Mpzl2, Mrps12, Mrtfb, Ms4a6d, Msi2, Mycbp, Myo5a, Myoz2, Naa35, Nab2, Naxd, Nbeal1, Ncdn, Ncmap, Ndufv1, Nedd9, Negr1, Nelfe, Nfib, Ngrn, Niban1, Nlgn1,
Nr1h3, Nras, Nrip3, Ntrk3, Nuak1, Nudt2, Nudt7, Nufip2, Odc1, Onecut2, Orc2, Os9, Otud7b, P3h1, Pafah1b2, Pak5, Pan2, Papola, Paqr9, Parp8, Pcbp2, Pcsk7, Pdap1, Pdcd4, Pdia6,
Pex5, Phactr1, Phf21a, Phrf1, Pik3c2g, Plce1, Plcl2, Pld6, Plek2, Plekhh1, Pold3, Polr3g, Pomgnt1, Ppcs, Ppm1d, Ppp1r1c, Ppp1r9a, Ppp4r2, Praf2, Prcc, Prdm2, Prkce, Prkd2, Prrc2c, Psd3,
Ptgfr, Ptp4a2, Ptpn1, Pum3, Pxn, Qki, Rab14, Rad54l2, Raet1d, Rasa2, Rbfox1, Rbm12, Rbm22, Rbpms2, Rem2, Rer1, Rev3l, Rgp1, Rgs3, Rgs7, Rgs9, Rhov, Ring1, Rnf125, Rnf170,
Rnf186, Rnf216, Rora, Rp1, Rragd, Rreb1, Rspo1, Rtkn, Samd5, Sap130, Scamp3, Scn3a, Sema3a, Sema3d, Sema6a, Senp2, Septin6, Serinc5, Sertad3, Sfxn1, Sh3d19, Sh3rf3, Shroom1, Sin3a, Sirpa,
Skida1, Skor1, Slc16a13, Slc24a4, Slc25a11, Slc25a20, Slc25a36, Slc35a2, Slc35d1, Slc4a4, Slc50a1, Slc5a7, Slc7a11, Slco6d1, Slitrk4, Slitrk6, Smad3, Smad5, Smc6, Smco3, Smcp, Smcr8, Snapc1, Snx15, Snx27,
Snx8, Socs7, Sox11, Sox9, Sp3, Sp9, Spata3, Spmip11, Spop, Spsb4, Srgap1, Srgap2, Srgap3, Ssbp3, Stam, Stard8, Stat4, Sulf1, Sult1a1, Tagln2, Taok1, Tbc1d12, Tbpl1, Tcf12, Tcf4,
Tex14, Tgfbr2, Thrap3, Tll1, Tm9sf4, Tmc1, Tmco5b, Tmem167, Tmem178, Tmem65, Tmem86a, Tmem9b, Tmod1, Tmod3, Tnfrsf11b, Tnr, Trappc4, Trim2, Trim46, Trio, Trpc5, Tsg101, Ttc14, Ttl, Ttn,
Twist2, Txndc15, Txnl1, Uap1, Uba6, Ubald1, Ube2d3, Ube2z, Ubn2, Ubtf, Ugcg, Uimc1, Ulk4, Unc119b, Usp46, Usp9x, Vasn, Vps39, Wbp1, Wbp2nl, Whr1, Wnt5b, Xpo7, Yes1, Ythdc1,
Ythdf2, Zbtb10, Zc3h11a, Zfhx4, Zfp2, Zfp329, Zfp423, Zfp428, Zfp606, Zfp704, Zfp939, Zfyve26, Zw10

Regulator: mmu-miR-145a-5p
